CTCF (CCCTC-binding factor) (part 4 of 18)
Homo sapiens, GTRD 20.06

Method: at least one ChIP-seq meta-cluster of the factor in the promoter, -1000 to +100 bp from the transcription start site

Bound genes, continued:
CBX8, CBY1, CBY1P1, CBY2, CBY3, CC2D1A, CC2D1B, CC2D2A, CC2D2B, CCAR1, CCAR2, CCAT2, CCBE1, CCDC102A, CCDC102B, CCDC106, CCDC107, CCDC110, CCDC112, CCDC116, CCDC117, CCDC12, CCDC120, CCDC121, CCDC122,
CCDC124, CCDC125, CCDC126, CCDC127, CCDC13, CCDC13-AS1, CCDC13-AS2, CCDC134, CCDC136, CCDC137, CCDC137P1, CCDC138, CCDC14, CCDC140, CCDC141, CCDC142, CCDC144A, CCDC144CP, CCDC144NL, CCDC146, CCDC146-AS1, CCDC148, CCDC149, CCDC15, CCDC150,
CCDC150P1, CCDC152, CCDC154, CCDC157, CCDC159, CCDC162P, CCDC163, CCDC167, CCDC169, CCDC169-SOHLH2, CCDC17, CCDC170, CCDC171, CCDC172, CCDC174, CCDC175, CCDC177, CCDC178, CCDC179, CCDC18, CCDC180, CCDC181, CCDC182, CCDC183, CCDC183-AS1,
CCDC184, CCDC185, CCDC186, CCDC187, CCDC190, CCDC191, CCDC192, CCDC194, CCDC195, CCDC196, CCDC197, CCDC198, CCDC200, CCDC22, CCDC24, CCDC25, CCDC27, CCDC28A, CCDC28A-AS1, CCDC28B, CCDC3, CCDC30, CCDC32, CCDC33, CCDC33-AS1,
CCDC34, CCDC38, CCDC39-AS1, CCDC40, CCDC42, CCDC43, CCDC47, CCDC50, CCDC51, CCDC57, CCDC59, CCDC6, CCDC60, CCDC61, CCDC62, CCDC63, CCDC66, CCDC68, CCDC69, CCDC7, CCDC70, CCDC71, CCDC71L, CCDC73, CCDC74A,
CCDC74B, CCDC74BP1, CCDC77, CCDC78, CCDC8, CCDC80, CCDC81, CCDC82, CCDC83, CCDC85A, CCDC85B, CCDC85C, CCDC86, CCDC86-AS1, CCDC86P2, CCDC87, CCDC88A, CCDC88B, CCDC88C, CCDC88C-DT, CCDC89, CCDC9, CCDC90B, CCDC91, CCDC92,
CCDC92B, CCDC93, CCDC97, CCDC9B, CCDST, CCER1, CCER2, CCHCR1, CCIN, CCK, CCKAR, CCKBR, CCL1, CCL13, CCL14, CCL15, CCL16, CCL17, CCL18, CCL19, CCL2, CCL20, CCL22, CCL23, CCL24,
CCL25, CCL26, CCL27, CCL28, CCL3, CCL3-AS1, CCL3L3, CCL4, CCL4L2, CCL5, CCL7, CCL8, CCM2, CCM2L, CCN1, CCN2, CCN3, CCN4, CCN5, CCN6, CCNA1, CCNA2, CCNB1, CCNB1IP1, CCNB2,
CCNB3, CCNB3P1, CCNC, CCND1, CCND2, CCND2-AS1, CCND3, CCND3P1, CCND3P2, CCNDBP1, CCNE1, CCNE2, CCNF, CCNG1, CCNG2, CCNG2P1, CCNH, CCNI, CCNI2, CCNJ, CCNJL, CCNK, CCNL1, CCNL2, CCNO,
CCNO-DT, CCNP, CCNQ, CCNT1, CCNT2, CCNY, CCNYL1, CCNYL2, CCNYL6, CCNYL7, CCP110, CCPG1, CCR1, CCR10, CCR12P, CCR3, CCR4, CCR5, CCR5AS, CCR6, CCR7, CCR8, CCR9, CCRL2, CCS,
CCSAP, CCSER1, CCSER2, CCT2, CCT3, CCT3P1, CCT4, CCT5, CCT5P1, CCT5P2, CCT6A, CCT6B, CCT6P1, CCT6P2, CCT6P3, CCT7, CCT8, CCT8L1P, CCZ1, CCZ1B, CCZ1P1, CD101, CD101-AS1, CD109, CD109-AS1,
CD14, CD151, CD160, CD163, CD163L1, CD164, CD164L2, CD180, CD19, CD1A, CD1B, CD1C, CD1D, CD1E, CD2, CD200, CD200R1, CD200R1L, CD209, CD22, CD226, CD24, CD244, CD247, CD248,
CD24P5, CD27, CD27-AS1, CD274, CD276, CD28, CD2AP, CD2BP2, CD300A, CD300C, CD300E, CD300LB, CD300LD, CD300LD-AS1, CD300LF, CD300LG, CD302, CD320, CD33, CD34, CD36, CD37, CD38, CD3D, CD3E,
CD3G, CD4, CD40, CD44, CD44-DT, CD46, CD46P1, CD47, CD48, CD5, CD52, CD53, CD55, CD58, CD59, CD5L, CD6, CD63, CD63-AS1, CD68, CD69, CD7, CD70, CD72, CD74,
CD79A, CD79B, CD80, CD81, CD81-AS1, CD82, CD82-AS1, CD83, CD83P1, CD84, CD86, CD8A, CD8B, CD8B2, CD9, CD93, CD96, CD99, CD99L2, CD99P1, CDA, CDADC1, CDAN1, CDC123, CDC14A,
CDC14B, CDC16, CDC20, CDC20-DT, CDC20B, CDC20P1, CDC23, CDC25A, CDC25B, CDC25C, CDC26, CDC27, CDC34, CDC37, CDC37L1, CDC37L1-DT, CDC40, CDC42, CDC42BPA, CDC42BPB, CDC42BPG, CDC42EP1, CDC42EP2, CDC42EP3, CDC42EP4,
CDC42EP5, CDC42P1, CDC42SE1, CDC42SE2, CDC45, CDC50A, CDC50B, CDC5L, CDC6, CDC7, CDC73, CDCA2, CDCA3, CDCA3P1, CDCA4, CDCA4P1, CDCA5, CDCA7, CDCA7L, CDCA7P1, CDCA8, CDCP1, CDCP2, CDH1, CDH10,
CDH11, CDH12, CDH13, CDH13-AS2, CDH15, CDH16, CDH17, CDH18, CDH18-AS1, CDH19, CDH2, CDH2-AS1, CDH20, CDH22, CDH23, CDH23-AS1, CDH24, CDH26, CDH3, CDH3-AS1, CDH4, CDH4-AS1, CDH4-AS2, CDH5, CDH6,
CDH7, CDH8, CDH8-AS1, CDH9, CDHR1, CDHR2, CDHR3, CDHR4, CDHR5, CDIN1, CDIP1, CDIPT, CDIPTOSP, CDK1, CDK10, CDK11A, CDK11B, CDK12, CDK13, CDK14, CDK15, CDK16, CDK17, CDK18, CDK19,
CDK2, CDK20, CDK2AP1, CDK2AP2, CDK3, CDK4, CDK5, CDK5R1, CDK5R2, CDK5RAP1, CDK5RAP2, CDK5RAP3, CDK5RAP3P1, CDK6, CDK6-AS1, CDK7, CDK8, CDK8P1, CDK9, CDKAL1, CDKL1, CDKL2, CDKL3, CDKL4, CDKL5,
CDKN1A, CDKN1B, CDKN1C, CDKN2A, CDKN2AIP, CDKN2B, CDKN2B-AS1, CDKN2C, CDKN2D, CDKN3, CDNF, CDO1, CDON, CDONP1, CDPF1, CDR1, CDR2, CDR2-DT, CDR2L, CDRT15P3, CDRT4, CDRT8, CDS1, CDS2, CDSN,
CDT1, CDV3, CDX1, CDX2, CDYL, CDYL-AS1, CDYL2, CEACAM1, CEACAM16, CEACAM16-AS1, CEACAM18, CEACAM19, CEACAM20, CEACAM21, CEACAM22P, CEACAM3, CEACAM4, CEACAM5, CEACAM6, CEACAM7, CEACAM8, CEACAMP1, CEBPA, CEBPA-DT, CEBPB,
CEBPB-AS1, CEBPD, CEBPE, CEBPG, CEBPZ, CEBPZOS, CECR2, CECR3, CEDORA, CEL, CELA1, CELA2B, CELA3A, CELA3B, CELF1, CELF2, CELF2-AS1, CELF2-AS2, CELF3, CELF4, CELF5, CELF6, CELP, CELSR1, CELSR2,
CELSR3, CEMIP, CEMIP2, CEMP1, CENATAC, CENPA, CENPB, CENPBD1P, CENPC, CENPCP1, CENPE, CENPF, CENPH, CENPI, CENPK, CENPL, CENPM, CENPN, CENPNP1, CENPO, CENPP, CENPPP1, CENPQ, CENPS, CENPS-CORT,
CENPT, CENPU, CENPUP2, CENPV, CENPW, CENPX, CEP104, CEP112, CEP120, CEP126, CEP128, CEP131, CEP135, CEP15, CEP152, CEP162, CEP164, CEP164P1, CEP170, CEP170B, CEP19, CEP192, CEP192P1, CEP20, CEP250,
CEP290, CEP295, CEP295NL, CEP350, CEP41, CEP43, CEP44, CEP55, CEP57, CEP57L1, CEP63, CEP68, CEP70, CEP72, CEP76, CEP78, CEP83, CEP83-DT, CEP85, CEP85L, CEP89, CEP95, CEP97, CEPT1, CER1,
CERCAM, CERK, CERKL, CEROX1, CERS1, CERS2, CERS3, CERS4, CERS5, CERS6, CERS6-AS1, CERT1, CES1, CES2, CES3, CES4A, CES5A, CETN1, CETN2, CETN3, CETN3-AS1, CETP, CFAP100, CFAP100-DT, CFAP107,
CFAP119, CFAP126, CFAP141, CFAP144, CFAP157, CFAP161, CFAP184, CFAP184-OT1, CFAP20, CFAP206, CFAP20DC, CFAP20DC-AS1, CFAP210, CFAP221, CFAP251, CFAP263, CFAP276, CFAP298, CFAP298-TCP10L, CFAP299, CFAP300, CFAP36, CFAP410, CFAP418, CFAP418-AS1,
CFAP43, CFAP44, CFAP44-AS1, CFAP45, CFAP46, CFAP47, CFAP52, CFAP53, CFAP54, CFAP57, CFAP58, CFAP58-DT, CFAP61, CFAP65, CFAP65-AS1, CFAP68, CFAP69, CFAP69P1, CFAP70, CFAP73, CFAP74, CFAP77, CFAP90, CFAP91, CFAP92,
CFAP95, CFAP95-DT, CFAP96, CFAP97, CFAP97D1, CFAP97D2, CFAP97P1, CFAP99, CFB, CFD, CFDP1, CFH, CFHR1, CFHR2, CFHR3, CFHR5, CFI, CFL1, CFL1P1, CFL1P8, CFL2, CFLAR, CFLAR-AS1, CFP, CFTR,
CFTR-AS1, CFTR-AS2, CGA, CGAS, CGB1, CGB2, CGB7, CGGBP1, CGN, CGNL1, CGREF1, CGRRF1, CH25H, CHAC1, CHAC2, CHAD, CHADL, CHAF1A, CHAF1B, CHAMP1, CHAT, CHCHD1, CHCHD10, CHCHD2, CHCHD2P1,
CHCHD2P5, CHCHD3, CHCHD4, CHCHD4P1, CHCHD4P5, CHCHD5, CHCHD6, CHCHD7, CHCT1, CHD1, CHD1L, CHD2, CHD3, CHD4, CHD5, CHD6, CHD7, CHD8, CHD9, CHD9NB, CHDH, CHEK1, CHEK2, CHEK2P2, CHEK2P5,
CHERP, CHFR, CHGA, CHGB, CHI3L1, CHI3L2, CHIA, CHIAP2, CHIC1, CHIC2, CHID1, CHILL1, CHIT1, CHKA, CHKB, CHKB-CPT1B, CHKB-DT, CHL1, CHL1-AS1, CHLSN, CHM, CHML, CHMP1A, CHMP1B, CHMP1B2P,
CHMP2A, CHMP2B, CHMP3, CHMP4A, CHMP4B, CHMP4C, CHMP5, CHMP6, CHMP7, CHN1, CHN2, CHODL, CHORDC1, CHP1, CHP2, CHPF, CHPF2, CHPT1, CHRAC1, CHRD, CHRDL1, CHRDL2, CHRFAM7A, CHRM1, CHRM1-AS1,
CHRM2, CHRM3, CHRM3-AS1, CHRM3-AS2, CHRM4, CHRM5, CHRNA1, CHRNA10, CHRNA2, CHRNA3, CHRNA4, CHRNA5, CHRNA6, CHRNA7, CHRNA9, CHRNB1, CHRNB2, CHRNB3, CHRNB4, CHRND, CHRNE, CHRNG, CHROMR, CHST1, CHST10,
CHST11, CHST12, CHST13, CHST14, CHST15, CHST2, CHST3, CHST4, CHST5, CHST6, CHST7, CHST8, CHST9, CHSY1, CHSY3, CHTF18, CHTF8, CHTOP, CHUK, CHURC1, CHURC1-FNTB, CIAO1, CIAO2A, CIAO2B, CIAO3,
CIAPIN1, CIART, CIB1, CIB2, CIB3, CIB4, CIBAR1, CIBAR1-DT, CIBAR1P2, CIBAR2, CIC, CICP28, CIDEA, CIDEB, CIDEC, CIDECP1, CIITA, CILK1, CILP, CILP2, CIMAP1B, CIMAP1C, CIMAP1D, CIMAP2, CIMAP3,
CIMIP1, CIMIP2A, CIMIP2B, CIMIP2C, CIMIP4, CIMIP5, CIMIP6, CINP, CIP2A, CIPC, CIR1P2, CIR1P3, CIRBP, CIRBP-AS1, CIROP, CIROZ, CIRSR, CISD1, CISD2, CISD3, CISH, CISTR, CIT, CITED1, CITED2,
CITED4, CIZ1, CKAP2, CKAP2-DT, CKAP2L, CKAP4, CKAP5, CKB, CKLF, CKLF-CMTM1, CKM, CKMT2, CKMT2-AS1, CKS1B, CKS2, CLASP1, CLASP2, CLASRP, CLBA1, CLC, CLCA1, CLCA4, CLCA4-AS1, CLCC1, CLCF1,
CLCN1, CLCN2, CLCN3, CLCN3P1, CLCN4, CLCN5, CLCN6, CLCN7, CLCNKA, CLCNKB, CLDN1, CLDN10, CLDN10-AS1, CLDN11, CLDN12, CLDN14, CLDN14-AS1, CLDN15, CLDN16, CLDN18, CLDN19, CLDN2, CLDN23, CLDN25, CLDN3,
CLDN34, CLDN4, CLDN5, CLDN6, CLDN7, CLDN9, CLDND1, CLDND1-AS1, CLDND2, CLEC10A, CLEC11A, CLEC12A, CLEC12A-AS1, CLEC12B, CLEC14A, CLEC16A, CLEC17A, CLEC18B, CLEC19A, CLEC1A, CLEC1B, CLEC20A, CLEC2A, CLEC2B, CLEC2D,
CLEC2L, CLEC3A, CLEC3B, CLEC4A, CLEC4C, CLEC4D, CLEC4E, CLEC4F, CLEC4G, CLEC4GP1, CLEC4M, CLEC4OP, CLEC5A, CLEC7A, CLEC9A, CLECL1P, CLGN, CLHC1, CLIC1, CLIC2, CLIC3, CLIC4, CLIC5, CLINT1, CLIP1,
CLIP2, CLIP3, CLIP4, CLK1, CLK2, CLK3, CLK4, CLLU1, CLLU1-AS1, CLMAT3, CLMB, CLMN, CLMP, CLN3, CLN5, CLN6, CLN8, CLN8-AS1, CLNK, CLNS1A, CLNS1AP1, CLOCK, CLP1, CLPB, CLPP,
CLPS, CLPSL1, CLPSL2, CLPTM1, CLPTM1L, CLPTM1LP1, CLPX, CLRN1, CLRN2, CLSPN, CLSPN-AS1, CLSTN1, CLSTN2, CLSTN2-AS1, CLSTN3, CLTA, CLTB, CLTC, CLTCL1, CLU, CLUH, CLUHP3, CLUHP5, CLUL1, CLVS1,
CLVS2, CLXN, CLYBL, CLYBL-AS1, CMA1, CMAHP, CMARR, CMAS, CMBL, CMC1, CMC2, CMC4, CMIP, CMKLR1, CMKLR2, CMPK1, CMPK1P2, CMPK2, CMTM1, CMTM2, CMTM3, CMTM4, CMTM5, CMTM6, CMTM7,
CMTM8, CMTR1, CMTR2, CMYA5, CNBD1, CNBD2, CNBP, CNDP1, CNDP2, CNEP1R1, CNEP1R1P1, CNFN, CNGA1, CNGA3, CNGA4, CNGB1, CNGB3, CNIH1, CNIH2, CNIH3, CNIH3-AS2, CNIH4, CNKSR1, CNKSR2, CNKSR3,
CNMD, CNN1, CNN2, CNN2P10, CNN2P12, CNN2P6, CNN3, CNNM1, CNNM2, CNNM3, CNNM4, CNOT1, CNOT10, CNOT11, CNOT12, CNOT2, CNOT3, CNOT4, CNOT4P1, CNOT6, CNOT6L, CNOT7, CNOT8, CNOT9, CNP,
CNPPD1, CNPY1, CNPY2, CNPY3, CNPY4, CNR1, CNR2, CNRIP1, CNST, CNTD1, CNTF, CNTFR, CNTFR-AS1, CNTLN, CNTN1, CNTN2, CNTN3, CNTN4, CNTN5, CNTN6, CNTNAP1, CNTNAP2, CNTNAP2-AS1, CNTNAP3, CNTNAP3B,
CNTNAP3C, CNTNAP4, CNTNAP5, CNTNAP5-DT, CNTRL, CNTROB, COA1, COA3, COA4, COA5, COA6, COA6-AS1, COA7, COA8, COASY, COBL, COBLL1, COCH, COCH-AS1, COG1, COG2, COG3, COG4, COG5, COG6,
COG7, COG8, COIL, COL11A1, COL11A2, COL12A1, COL13A1, COL14A1, COL15A1, COL16A1, COL17A1, COL18A1, COL18A1-AS2, COL19A1, COL1A1, COL1A2, COL20A1, COL21A1, COL22A1, COL23A1, COL24A1, COL25A1, COL25A1-DT, COL26A1, COL27A1,
COL28A1, COL2A1, COL3A1, COL4A1, COL4A2, COL4A2-AS1, COL4A2-AS2, COL4A3, COL4A4, COL4A5, COL4A6, COL5A1, COL5A2, COL5A3, COL6A1, COL6A2, COL6A3, COL6A4P1, COL6A5, COL7A1, COL8A1, COL8A2, COL9A1, COL9A2, COL9A3,
COLCA1, COLEC10, COLEC11, COLEC12, COLGALT1, COLGALT2, COLQ, COMMD1, COMMD10, COMMD2, COMMD3, COMMD3-BMI1, COMMD4, COMMD5, COMMD5P1, COMMD6, COMMD6P1, COMMD7, COMMD8, COMMD9, COMP, COMT, COMTD1, COP1, COP1P1,
COPA, COPB1, COPB2, COPB2-DT, COPE, COPG1, COPG2, COPRS, COPS2, COPS3, COPS3P1, COPS4, COPS5, COPS5P2, COPS6, COPS7A, COPS7B, COPS8, COPS8-DT, COPS8P3, COPS9, COPZ1, COPZ2, COQ10A, COQ10B,
COQ2, COQ3, COQ4, COQ5, COQ6, COQ7, COQ7-DT, COQ8A, COQ8B, COQ9, CORIN, CORIN-AS1, CORO1A, CORO1B, CORO1C, CORO1CP1, CORO2A, CORO2B, CORO6, CORO7, CORO7-PAM16, CORT, COSMOC, COTL1, COX10,
COX10-DT, COX11, COX14, COX15, COX16, COX17, COX18, COX19, COX20, COX4I1, COX4I1P2, COX4I2, COX5A, COX5B, COX5BP2, COX6A1, COX6A1P7, COX6A2, COX6B1, COX6B1P6, COX6B1P7, COX6B2, COX6C, COX6CP12, COX6CP13,
COX6CP14, COX6CP15, COX6CP18, COX6CP7, COX7A1, COX7A2, COX7A2L, COX7B, COX7B2, COX7BP4, COX7C, COX7CP3, COX8A, COX8C, COX8CP1, COXFA4, COXFA4L2, COXFA4L3, COXFA4P3, COXFA4P4, CP, CPA1, CPA2, CPA3, CPA4,
CPA5, CPAMD8, CPAP, CPB1, CPB2-AS1, CPD, CPE, CPEB1, CPEB1-AS1, CPEB2, CPEB2-DT, CPEB3, CPEB4, CPED1, CPLANE1, CPLANE2, CPLX1, CPLX2, CPLX3, CPLX4, CPM, CPN1, CPN2, CPNE1, CPNE2,
CPNE3, CPNE4, CPNE5, CPNE6, CPNE7, CPNE8, CPNE9, CPOX, CPPED1, CPQ, CPS1, CPS1-IT1, CPSF1, CPSF1P1, CPSF1P2, CPSF2, CPSF3, CPSF4, CPSF4L, CPSF6, CPSF6P1, CPSF7, CPT1A, CPT1B, CPT1C,
CPT2, CPTP, CPVL, CPVL-AS1, CPVL-AS2, CPXM1, CPXM2, CPZ, CR1, CR1L, CR2, CR382287.2, CR392039.4, CR559946.1, CR559946.2, CR848007.1, CR936218.2, CRABP1, CRABP2, CRACD, CRACDL, CRACR2A, CRACR2B, CRADD, CRADD-AS1,
CRAMP1, CRAT, CRAT37, CRB1, CRB2, CRB3, CRB3P1, CRBN, CRCP, CREB1, CREB3, CREB3L1, CREB3L2, CREB3L2-AS1, CREB3L3, CREB3L4, CREB5, CREBBP, CREBL2, CREBRF, CREBZF, CREG1, CREG2, CRELD1, CRELD2,
CREM, CRHBP, CRHR1, CRHR2, CRIM1, CRIM1-DT, CRIP1, CRIP1P1, CRIP1P3, CRIP2, CRIP3, CRIPT, CRIPTO, CRIPTO3, CRISP1, CRISP2, CRISP3, CRISPLD1, CRISPLD2, CRK, CRKL, CRLF1, CRLF2, CRLF3, CRLS1,
CRMP1, CRNKL1, CRNN, CROCC, CROCC2, CROCCP1, CROCCP2, CROCCP3, CROT, CRPPA, CRPPA-AS1, CRTAC1, CRTAM, CRTAP, CRTC1, CRTC2, CRTC3, CRTC3-AS1, CRX, CRY1, CRY2, CRYAB, CRYBA1, CRYBA2, CRYBA4,
CRYBB1, CRYBB2, CRYBB2P1, CRYBG1, CRYBG1-AS1, CRYBG2, CRYBG3, CRYGA, CRYGB, CRYGC, CRYGD, CRYGEP, CRYGGP, CRYGN, CRYGS, CRYL1, CRYM, CRYZ, CRYZL1, CRYZL2P, CRYZL2P-SEC16B, CS, CSAD, CSDC2, CSDE1,
CSE1L, CSE1L-DT, CSF1, CSF1R, CSF2, CSF2RA, CSF2RB, CSF2RBP1, CSF3, CSF3R, CSGALNACT1, CSGALNACT1-AS1, CSGALNACT2, CSGALNACT2-DT, CSH1, CSH2, CSHL1, CSK, CSKMT, CSMD1, CSMD2, CSMD2-AS1, CSMD3, CSN1S1, CSN1S2AP,
CSNK1A1, CSNK1A1P1, CSNK1D, CSNK1E, CSNK1G1, CSNK1G2, CSNK1G2-AS1, CSNK1G3, CSNK2A1, CSNK2A2, CSNK2A3, CSNK2B, CSP2, CSPG4, CSPG4BP, CSPG4P13, CSPG5, CSPP1, CSRNP1, CSRNP2, CSRNP3, CSRP1, CSRP1-AS1, CSRP2, CSRP3,
CST11, CST12P, CST13P, CST2, CST3, CST4, CST5, CST6, CST9, CST9L, CST9LP2, CSTA, CSTB, CSTBP1, CSTF1, CSTF2, CSTF2T, CSTF3, CSTF3-DT, CSTL1, CSTP1, CSTP2, CSTPP1, CT45A1, CT45A10,
CT45A3, CT45A6, CT45A9, CT47C1, CT55, CT55P2, CT62, CT66, CT69, CT70, CT75, CT83, CTAGE1, CTAGE10P, CTAGE13P, CTAGE14P, CTAGE7P, CTB-1I21.1, CTB-30L5.1, CTBP1, CTBP1-AS, CTBP1-DT, CTBP2, CTBP2P7, CTBS,
CTC1, CTCF, CTCFL, CTDNEP1, CTDP1, CTDP1-DT, CTDSP1, CTDSP2, CTDSPL, CTDSPL2, CTF1, CTF2P, CTH, CTHRC1, CTIF, CTLA4, CTNNA1, CTNNA1-AS1, CTNNA2, CTNNA3, CTNNAL1, CTNNB1, CTNNBIP1, CTNNBIP1-AS1, CTNNBL1,
CTNND1, CTNND2, CTNS, CTPS1, CTPS2, CTR9, CTRB1, CTRB2, CTRC, CTRL, CTSA, CTSB, CTSBP1, CTSC, CTSD, CTSE, CTSF, CTSH, CTSK, CTSL, CTSL3P, CTSO, CTSS, CTSV, CTSW,
CTSZ, CTTN, CTTNBP2, CTTNBP2NL, CTU1, CTU2, CTXN1, CTXN2, CTXN3, CTXND1, CTXND2, CU104787.1, CUBN, CUBNP3, CUEDC1, CUEDC2, CUL1, CUL2, CUL3, CUL4A, CUL4B, CUL5, CUL7, CUL9, CUTA,
CUTALP, CUTC, CUX1, CUX2, CUZD1, CWC15, CWC22, CWC25, CWC27, CWF19L1, CWF19L2, CWH43, CX3CL1, CX3CR1, CXADR, CXCL1, CXCL10, CXCL11, CXCL12, CXCL13, CXCL14, CXCL16, CXCL17, CXCL2, CXCL3,
CXCL5, CXCL6, CXCL8, CXCL9, CXCR1, CXCR2, CXCR3, CXCR4, CXCR5, CXCR6, CXorf38, CXorf58, CXorf65, CXorf66, CXXC1, CXXC4, CXXC4-AS1, CXXC5, CXXC5-AS1, CYB561, CYB561A3, CYB561D1, CYB561D2, CYB5A, CYB5B,
CYB5D1, CYB5D2, CYB5R1, CYB5R2, CYB5R3, CYB5R4, CYB5R5, CYBA, CYBB, CYBC1, CYBRD1, CYC1, CYCS, CYCSP2, CYCSP23, CYCSP3, CYCSP42, CYCSP5, CYCSP52, CYCSP55, CYCTP, CYFIP1, CYFIP2, CYGB, CYKILR,
CYLC2, CYLD, CYLD-AS1, CYLD-AS2, CYMP, CYP11A1, CYP11B1, CYP11B2, CYP17A1, CYP17A1-AS1, CYP19A1, CYP1A1, CYP1A2, CYP1B1, CYP1B1-AS1, CYP1D1P, CYP20A1, CYP21A1P, CYP21A2, CYP24A1, CYP26A1, CYP26B1, CYP26C1, CYP27A1, CYP27B1,
CYP27C1, CYP2A13, CYP2A7, CYP2A7P1, CYP2AB1P, CYP2AC1P, CYP2B6, CYP2B7P, CYP2C18, CYP2C23P, CYP2C56P, CYP2C58P, CYP2C8, CYP2C9, CYP2D6, CYP2D8P, CYP2E1, CYP2F1, CYP2G1P, CYP2G2P, CYP2J2, CYP2R1, CYP2S1, CYP2T1P, CYP2T3P,
CYP2U1, CYP2U1-AS1, CYP2W1, CYP39A1, CYP3A4, CYP3A43, CYP3A5, CYP3A7, CYP3A7-CYP3A51P, CYP46A1, CYP4A11, CYP4A22, CYP4A27P, CYP4A43P, CYP4B1, CYP4F11, CYP4F12, CYP4F2, CYP4F22, CYP4F26P, CYP4F29P, CYP4F3, CYP4F33P, CYP4F35P, CYP4F8,
CYP4V2, CYP4X1, CYP4Z1, CYP51A1, CYP51A1-AS1, CYP7A1, CYP7B1, CYP8B1, CYREN, CYRIA, CYRIB, CYS1, CYSLTR1, CYSLTR2, CYSRT1, CYSTM1, CYTH1, CYTH2, CYTH3, CYTH4, CYTIP, CYTL1, CYTOR, CYYR1, CYYR1-AS1,
CZIB, CZIB-DT, D2HGDH, DAAM1, DAAM2, DAAM2-AS1, DAB1, DAB1-AS1, DAB2, DAB2IP, DACH1, DACH2, DACT1, DACT2, DACT3, DACT3-AS1, DAD1, DAG1, DAGLA, DAGLB, DALRD3, DANCR, DAND5, DANT2, DAO,
DAOA, DAOA-AS1, DAP, DAP-DT, DAP3, DAPK1, DAPK1-IT1, DAPK2, DAPK3, DAPL1, DAPP1, DARS1, DARS1-AS1, DARS2, DAW1, DAXX, DAZAP1, DAZAP2, DAZL, DBET, DBF4, DBF4B, DBH-AS1, DBI, DBIL5P,
DBIL5P2, DBN1, DBNDD1, DBNDD2, DBNL, DBP, DBR1, DBT, DBX1, DBX2, DCAF1, DCAF10, DCAF11, DCAF12, DCAF12L2, DCAF13, DCAF15, DCAF16, DCAF17, DCAF4, DCAF5, DCAF6, DCAF7, DCAF8, DCAF8-DT,
DCAF8L1, DCAKD, DCANP1, DCBLD1, DCBLD2, DCC, DCD, DCDC1, DCDC2, DCDC2B, DCDC2C, DCHS2, DCK, DCLK1, DCLK2, DCLK3, DCLRE1A, DCLRE1B, DCLRE1C, DCN, DCP1A, DCP1B, DCP2, DCPH1, DCPS,
DCST1-AS1, DCST2, DCSTAMP, DCT, DCTD, DCTN1, DCTN1-AS1, DCTN2, DCTN3, DCTN4, DCTN5, DCTN6, DCTN6-DT, DCTPP1, DCUN1D1, DCUN1D2, DCUN1D3, DCUN1D4, DCUN1D5, DCX, DCXR, DCXR-DT, DDA1, DDAH1, DDAH2,
DDB1, DDB2, DDC, DDC-AS1, DDERMMAL, DDHD1, DDHD1-DT, DDHD2, DDI1, DDI2, DDIAS, DDIT3, DDIT4, DDIT4-AS1, DDIT4L, DDIT4L-AS1, DDN, DDN-AS1, DDO, DDOST, DDR1, DDR2, DDRGK1, DDT, DDTL,
DDTP1, DDX1, DDX10, DDX11, DDX11-AS1, DDX11L10, DDX11L17, DDX11L2, DDX11L5, DDX17, DDX18, DDX18P2, DDX18P3, DDX19A, DDX19A-DT, DDX19B, DDX20, DDX20P1, DDX21, DDX23, DDX24, DDX25, DDX27, DDX28, DDX31,
DDX39A, DDX39B, DDX39B-AS1, DDX39BP2, DDX3P2, DDX3X, DDX3Y, DDX4, DDX41, DDX42, DDX43, DDX43P2, DDX43P3, DDX46, DDX47, DDX49, DDX5, DDX50, DDX51, DDX52, DDX54, DDX55, DDX55P1, DDX56, DDX59,
DDX59-AS1, DDX6, DDX60, DDX60L, DEAF1, DECR1, DECR2, DEDD, DEDD2, DEF6, DEF8, DEFA11P, DEFA5, DEFA6, DEFA7P, DEFA8P, DEFA9P, DEFB1, DEFB104A, DEFB108B, DEFB109D, DEFB109F, DEFB114, DEFB115, DEFB118,
DEFB119, DEFB121, DEFB122, DEFB123, DEFB124, DEFB125, DEFB127, DEFB130C, DEFB131B, DEFB132, DEFB133, DEFB134, DEFB135, DEGS1, DEGS2, DEK, DELE1, DELEC1, DEMA1, DENND10, DENND11, DENND1A, DENND1B, DENND1C, DENND2A,
DENND2B, DENND2C, DENND2D, DENND3, DENND3-AS1, DENND4A, DENND4B, DENND4C, DENND5A, DENND5B, DENND5B-AS1, DENND6A, DENND6A-DT, DENND6B, DENR, DENRP4, DEPDC1, DEPDC1-AS1, DEPDC1-AS2, DEPDC1B, DEPDC4, DEPDC5, DEPDC7, DEPP1, DEPTOR,
DERA, DERL1, DERL2, DERL3, DES, DESI1, DESI2, DET1, DEUP1, DEXI, DFFA, DFFB, DFFBP1, DGAT1, DGAT2, DGAT2-DT, DGAT2L6, DGAT2L7P, DGCR10, DGCR11, DGCR2, DGCR5-1, DGCR6, DGCR6L, DGCR8,
DGKA, DGKB, DGKD, DGKE, DGKG, DGKH, DGKI, DGKK, DGKQ, DGKZ, DGLUCY, DGUOK, DGUOK-AS1, DHCR24, DHCR7, DHCR7-DT, DHDDS, DHDH, DHFR, DHFR2, DHH, DHH-AS1, DHODH, DHPS, DHRS1,
DHRS11, DHRS12, DHRS13, DHRS2, DHRS3, DHRS4, DHRS4-AS1, DHRS4L1, DHRS4L2, DHRS7, DHRS7B, DHRS7C, DHRS9, DHTKD1, DHX15, DHX16, DHX29, DHX30, DHX32, DHX33, DHX34, DHX35, DHX36, DHX37, DHX38,
DHX40, DHX40P1, DHX57, DHX58, DHX8, DHX9, DIABLO, DIAPH1, DIAPH1-AS1, DIAPH2, DIAPH2-AS1, DIAPH3, DIAPH3-AS1, DICER1, DICER1-AS1, DIDO1, DIMT1, DIMT1P1, DIO1, DIO2, DIO2-AS1, DIO3, DIO3OS, DIP2A, DIP2B,
DIP2C, DIP2C-AS1, DIP2C-AS2, DIPK1A, DIPK1B, DIPK1C, DIPK2A, DIRAS1, DIRAS2, DIRAS3, DIRC3, DIS3, DIS3L, DIS3L-AS1, DIS3L2, DIS3L2P1, DISC1, DISC1-IT1, DISP1, DISP2, DISP3, DIXDC1, DKC1, DKFZP434A062, DKK1,
DKK2, DKK2-AS2, DKK3, DKKL1, DLAT, DLC1, DLD, DLEC1, DLEC1P1, DLEU1-AS1, DLEU2, DLEU7-AS1, DLG1, DLG1-AS1, DLG2, DLG3, DLG3-AS1, DLG4, DLG5, DLGAP1, DLGAP1-AS3, DLGAP1-AS4, DLGAP1-AS5, DLGAP1-AS6, DLGAP2,
DLGAP2-AS1, DLGAP3, DLGAP4, DLGAP4-AS1, DLGAP5, DLK1, DLK2, DLL1, DLL3, DLL4, DLST, DLX1, DLX2, DLX2-DT, DLX3, DLX4, DLX5, DLX6, DMAC1, DMAC2, DMAC2L, DMAP1, DMBT1, DMBT1L1, DMBX1,
DMC1, DMD, DMGDH, DMKN, DMP1, DMP1-AS1, DMPK, DMRT1, DMRT2, DMRT3, DMRTA2, DMRTB1, DMRTC2, DMTF1, DMTF1-AS1, DMTN, DMWD, DMXL1, DMXL2, DNA2, DNAAF1, DNAAF10, DNAAF11, DNAAF11P1, DNAAF19,
DNAAF2, DNAAF3, DNAAF3-AS1, DNAAF4, DNAAF4-CCPG1, DNAAF5, DNAAF6, DNAAF8, DNAAF9, DNAH1, DNAH10, DNAH11, DNAH12, DNAH14, DNAH17, DNAH2, DNAH3, DNAH5, DNAH5-AS1, DNAH6, DNAH7, DNAH8, DNAH9, DNAI1, DNAI2,
DNAI3, DNAI4, DNAI7, DNAJA1, DNAJA1P1, DNAJA2, DNAJA2-DT, DNAJA3, DNAJA4, DNAJA4-DT, DNAJB1, DNAJB11, DNAJB12, DNAJB13, DNAJB14, DNAJB2, DNAJB3, DNAJB4, DNAJB5, DNAJB5-DT, DNAJB5P1, DNAJB6, DNAJB6P4, DNAJB6P5, DNAJB8,
DNAJB8-AS1, DNAJB9, DNAJC1, DNAJC10, DNAJC11, DNAJC12, DNAJC13, DNAJC14, DNAJC15, DNAJC16, DNAJC17, DNAJC18, DNAJC19, DNAJC19P2, DNAJC19P4, DNAJC2, DNAJC21, DNAJC22, DNAJC24, DNAJC25, DNAJC25-GNG10, DNAJC27, DNAJC27-AS1, DNAJC28, DNAJC3,
DNAJC3-DT, DNAJC30, DNAJC4, DNAJC5, DNAJC5B, DNAJC5G, DNAJC6, DNAJC7, DNAJC8, DNAJC9, DNAJC9-AS1, DNAL1, DNAL4, DNALI1, DNASE1, DNASE1L1, DNASE1L2, DNASE1L3, DNASE2, DNASE2B, DND1, DNER, DNHD1, DNLZ, DNM1,
DNM1L, DNM1P17, DNM1P33, DNM1P46, DNM1P47, DNM1P49, DNM2, DNM3, DNM3-IT1, DNMBP, DNMBP-AS1, DNMT1, DNMT3A, DNMT3B, DNPEP, DNPEP-AS1, DNPH1, DNTT, DNTTIP1, DNTTIP2, DOC2A, DOC2B, DOCK1, DOCK10, DOCK11,
DOCK11P1, DOCK2, DOCK3, DOCK4, DOCK5, DOCK6, DOCK7, DOCK7-DT, DOCK8, DOCK8-AS1, DOCK9, DOHH, DOK1, DOK2, DOK3, DOK4, DOK5, DOK6, DOK7, DOLK, DOLPP1, DONSON, DONSONP1, DOP1A, DOP1B,
DORIP1, DOT1L, DOT1L-AS1, DPAGT1, DPCD, DPEP1, DPEP2, DPEP2NB, DPEP3, DPF1, DPF2, DPF3, DPH1, DPH2, DPH3, DPH3P2, DPH5, DPH5-DT, DPH6, DPH6-DT, DPH7, DPM1, DPM2, DPM3, DPP10,
DPP10-AS1, DPP10-AS3, DPP3, DPP4, DPP6, DPP7, DPP8, DPP9, DPP9-AS1, DPPA2, DPPA3, DPPA3P10, DPPA3P11, DPPA3P12, DPPA3P7, DPPA4, DPPA4P2, DPRX, DPRXP2, DPRXP3, DPY19L1, DPY19L2, DPY19L2P1, DPY19L2P2, DPY19L2P3,
DPY19L2P4, DPY19L3, DPY19L3-DT, DPY19L4, DPY19L4P1, DPY19L4P2, DPY30, DPYD, DPYD-AS1, DPYD-AS2, DPYS, DPYSL2, DPYSL3, DPYSL4, DPYSL5, DQX1, DR1, DRAM1, DRAM1-AS1, DRAM2, DRAP1, DRAXIN, DRC1, DRC10, DRC11,
DRC11L, DRC12, DRC2, DRC3, DRC4, DRC5, DRC7, DRC8, DRC9, DRD1, DRD2, DRD3, DRD4, DRD5, DRG1, DRG2, DRGX, DRICH1, DROSHA, DRP2, DSC1, DSC2, DSC3, DSCAM, DSCAM-AS1,
DSCAM-IT1, DSCAML1, DSCC1, DSCR10, DSCR4, DSCR8, DSCR9, DSE, DSEL, DSEL-AS1, DSG1, DSG1-AS1, DSG2, DSG2-AS1, DSG3, DSG4, DSN1, DSP, DSP-AS1, DSPP, DST, DSTN, DSTNP2, DSTNP3, DSTYK,
DTD1, DTD1-AS1, DTD2, DTHD1, DTL, DTNA, DTNA-AS1, DTNB, DTNBP1, DTWD1, DTWD1P1, DTWD2, DTX1, DTX2, DTX2P1-UPK3BP1-PMS2P11, DTX3, DTX3L, DTX4, DTYMK, DUBR, DUOX1, DUOX2, DUOXA1, DUOXA2, DUS1L,
DUS2, DUS3L, DUS4L, DUSP1, DUSP10, DUSP11, DUSP12, DUSP13B, DUSP14, DUSP15, DUSP16, DUSP18, DUSP19, DUSP2, DUSP22, DUSP23, DUSP26, DUSP28, DUSP29, DUSP3, DUSP4, DUSP5, DUSP6, DUSP7, DUSP8,
DUSP9, DUT, DUT-AS1, DUTP4, DUTP6, DUTP7, DUX4, DUX4L16, DUX4L17, DUX4L18, DUX4L19, DUX4L26, DUX4L27, DUX4L28, DUX4L32, DUX4L33, DUX4L34, DUX4L37, DUX4L45, DUX4L47, DUXA, DUXAP11, DUXB, DVL1, DVL2,
DVL3, DXO, DYDC1, DYDC2, DYM, DYM-AS1, DYNC1H1, DYNC1I1, DYNC1I2, DYNC1LI1, DYNC1LI2, DYNC1LI2-DT, DYNC2H1, DYNC2I1, DYNC2I2, DYNC2LI1, DYNLL1, DYNLL1P6, DYNLL2, DYNLL2-DT, DYNLRB1, DYNLRB2, DYNLT1, DYNLT2, DYNLT2B,
DYNLT3, DYNLT4, DYNLT5, DYRK1A, DYRK1B, DYRK2, DYRK3, DYRK3-AS1, DYRK4, DYSF, DYTN, DZANK1, DZIP1, DZIP1L, DZIP3, E2F1, E2F2, E2F3, E2F3-IT1, E2F4, E2F5, E2F6, E2F7, E2F8, E4F1,
EAF1, EAF2, EAPP, EARS2, EBAG9, EBAG9P1, EBF1, EBF2, EBF3, EBF4, EBI3, EBLN2, EBLN3P, EBNA1BP2, EBP, EBPL, ECD, ECE1, ECE1-AS1, ECE2, ECEL1, ECEL1P2, ECH1, ECHDC1, ECHDC2,
ECHDC3, ECHS1, ECI1, ECI2, ECI2-DT, ECM1, ECM1P1, ECM2, ECPAS, ECRG4, ECSCR, ECSIT, ECT2, ECT2L, EDA, EDA2R, EDAR, EDARADD, EDC3, EDC4, EDDM13, EDDM3A, EDDM3B, EDEM1, EDEM2,
EDEM3, EDF1, EDIL3, EDIL3-DT, EDN1, EDN2, EDNRA, EDNRB, EDRF1, EDRF1-AS1, EDRF1-DT, EEA1, EED, EEF1A1, EEF1A1P10, EEF1A1P19, EEF1A1P20, EEF1A1P23, EEF1A1P25, EEF1A1P28, EEF1A1P3, EEF1A1P34, EEF1A1P36, EEF1A1P39, EEF1A1P4,
EEF1A1P45, EEF1A2, EEF1AKMT1, EEF1AKMT2, EEF1AKMT3, EEF1B2, EEF1B2P2, EEF1B2P3, EEF1B2P5, EEF1B2P8, EEF1D, EEF1DP1, EEF1DP2, EEF1DP4, EEF1DP7, EEF1DP8, EEF1E1, EEF1G, EEF1GP3, EEF1GP4, EEF1GP5, EEF1GP7, EEF2, EEF2K, EEF2KMT,
EEFSEC, EEIG1, EEIG2, EEPD1, EFCAB10, EFCAB10-AS1, EFCAB11, EFCAB12, EFCAB13, EFCAB14, EFCAB14-AS1, EFCAB3, EFCAB5, EFCAB6, EFCAB6-DT, EFCAB7, EFCAB8, EFCAB9, EFCC1, EFEMP1, EFEMP2, EFHB, EFHC1, EFHC2, EFHD1,
EFHD2, EFL1, EFL1P2, EFNA1, EFNA2, EFNA3, EFNA4, EFNA4-EFNA3, EFNA5, EFNB1, EFNB2, EFNB3, EFR3A, EFR3B, EFS, EFTUD2, EGF, EGFL6, EGFL7, EGFL8, EGFLAM, EGFLAM-AS1, EGFLAM-AS4, EGFLAM-AS5, EGFR,
EGFR-AS1, EGLN1, EGLN2, EGLN3, EGOT, EGR1, EGR2, EGR3, EGR4, EHBP1, EHBP1-AS1, EHBP1L1, EHD1, EHD2, EHD3, EHD4, EHD4-AS1, EHF, EHHADH, EHHADH-AS1, EHMT1, EHMT2, EHMT2-AS1, EI24, EI24P6,
EID1, EID2, EID2B, EID3, EIF1, EIF1AD, EIF1AX, EIF1AX-AS1, EIF1AXP2, EIF1AY, EIF1B, EIF1P4, EIF1P5, EIF2A, EIF2AK1, EIF2AK2, EIF2AK3, EIF2AK3-AS1, EIF2AK3-DT, EIF2AK4, EIF2AP4, EIF2B1, EIF2B2, EIF2B3, EIF2B4,
EIF2B5, EIF2D, EIF2S1, EIF2S2, EIF2S3, EIF2S3B, EIF2S3P1, EIF3A, EIF3B, EIF3D, EIF3E, EIF3EP1, EIF3EP2, EIF3EP4, EIF3F, EIF3FP3, EIF3G, EIF3H, EIF3I, EIF3IP1, EIF3IP2, EIF3J, EIF3J-DT, EIF3K, EIF3KP1,
EIF3KP3, EIF3L, EIF3LP1, EIF3LP2, EIF3M, EIF4A1, EIF4A1P12, EIF4A2, EIF4A2P5, EIF4A3, EIF4B, EIF4BP5, EIF4BP8, EIF4E, EIF4E1B, EIF4E2, EIF4E2P1, EIF4E3, EIF4EBP1, EIF4EBP2, EIF4EBP3, EIF4ENIF1, EIF4G1, EIF4G2, EIF4G3,
EIF4H, EIF5, EIF5A, EIF5A2, EIF5AP2, EIF5B, EIF6, EIPR1, ELAC1, ELAC2, ELANE, ELAPOR1, ELAPOR2, ELAVL1, ELAVL2, ELAVL3, ELAVL4, ELAVL4-AS1, ELF1, ELF2, ELF3, ELF4, ELF5, ELFN1, ELFN1-AS1,
ELFN2, ELK1, ELK1P1, ELK2AP, ELK3, ELK4, ELL, ELL2, ELL2P2, ELL2P3, ELL3, ELMO1, ELMO1-AS1, ELMO2, ELMO2P1, ELMO3, ELMOD1, ELMOD2, ELMOD3, ELN, ELN-AS1, ELOA, ELOA-AS1, ELOA2, ELOA3D,
ELOAP1, ELOB, ELOBP1, ELOBP2, ELOBP3, ELOBP4, ELOC, ELOCP22, ELOCP23, ELOCP24, ELOF1, ELOVL1, ELOVL2, ELOVL2-AS1, ELOVL3, ELOVL4, ELOVL5, ELOVL6, ELOVL7, ELP1, ELP2, ELP3, ELP4, ELP4-AS1, ELP5,
ELP6, ELSPBP1, EMB, EMBP1, EMC1, EMC1-AS1, EMC10, EMC2, EMC3, EMC4, EMC6, EMC7, EMC8, EMC9, EMCN, EMD, EME1, EME2, EMG1, EMG1-1, EMID1, EMILIN1, EMILIN2, EMILIN3, EML1,
EML2, EML2-AS1, EML3, EML4, EML4-AS1, EML5, EML6, EMP1, EMP2, EMP3, EMSY, EMSY-DT, EMX1, EMX2, EMX2OS, EN1, EN2, EN2-DT, ENAH, ENAHP1, ENAM, ENC1, ENDOD1, ENDOG, ENDOU,
ENDOV, ENG, ENGASE, ENHO, ENKD1, ENKUR, ENO1, ENO1-AS1, ENO1P1, ENO1P3, ENO2, ENO3, ENO4, ENOPH1, ENOSF1, ENOX1, ENOX2, ENPEP, ENPP1, ENPP2, ENPP3, ENPP4, ENPP5, ENPP7, ENPP7P1,
ENPP7P10, ENPP7P14, ENPP7P2, ENPP7P6, ENPP7P7, ENPP7P8, ENSA, ENSG00000004866, ENSG00000018607, ENSG00000063587, ENSG00000064489, ENSG00000069712, ENSG00000073905, ENSG00000093100, ENSG00000100101, ENSG00000103200, ENSG00000103472, ENSG00000105694, ENSG00000105793, ENSG00000105889, ENSG00000106540, ENSG00000108442, ENSG00000108516, ENSG00000111671, ENSG00000111780,
ENSG00000111850, ENSG00000112541, ENSG00000115239, ENSG00000116957, ENSG00000118903, ENSG00000118976, ENSG00000118990, ENSG00000119812, ENSG00000120341, ENSG00000120709, ENSG00000122043, ENSG00000122872, ENSG00000123009, ENSG00000123447, ENSG00000123870, ENSG00000124097, ENSG00000124224, ENSG00000124593, ENSG00000125385, ENSG00000125514, ENSG00000125695, ENSG00000126861, ENSG00000128438, ENSG00000128692, ENSG00000130201,
ENSG00000130703, ENSG00000131152, ENSG00000131982, ENSG00000132204, ENSG00000132832, ENSG00000133808, ENSG00000133961, ENSG00000136315, ENSG00000137843, ENSG00000139323, ENSG00000139656, ENSG00000140650, ENSG00000141028, ENSG00000141858, ENSG00000141979, ENSG00000142539, ENSG00000144455, ENSG00000144785, ENSG00000145075, ENSG00000145391, ENSG00000145979, ENSG00000146147, ENSG00000146521, ENSG00000148362, ENSG00000149443
